Organism: Danio rerio
Source: ZFIN single-gene phenotypes, by affected structure or process
Aspect: biological process

Genes whose perturbation gives this phenotype (47):
- afp4 (antifreeze protein type IV): (delayed) WT + MO2-afp4 + MO3-afp4 ZDB-PUB-140712-4; (delayed) WT + MO2-afp4 ZDB-PUB-140712-4
- aldh1l1 (aldehyde dehydrogenase 1 family, member L1): (delayed) WT + MO1-aldh1l1 ZDB-PUB-140513-121; (delayed) WT + MO2-aldh1l1 ZDB-PUB-140513-121
- apela (apelin receptor early endogenous ligand): (abnormal) apela<zf439/zf439> ZDB-PUB-140106-3
- apoc1 (apolipoprotein C1): (process quality) WT + MO3-apoc1 ZDB-PUB-131204-4
- bcl2l10 (BCL2 like 10): (disrupted) WT + MO1-bcl2l10 ZDB-PUB-110524-33; (disrupted) WT + MO1-bcl2l10 ZDB-PUB-140502-8
- bmb (brambleberry): (disrupted) bmb<p22atuz/p22atuz> (TL) ZDB-PUB-120807-41
- cthrc1a (collagen triple helix repeat containing 1a): (disrupted) AB + MO1-cthrc1a ZDB-PUB-190512-8; (disrupted) AB + MO2-cthrc1a ZDB-PUB-190512-8
- ctsba (cathepsin Ba): (delayed) ctsba<p24bdth/+> (TL) ZDB-PUB-160220-5
- cyp11a1.1 (cytochrome P450 family 11 subfamily A member 1, tandem duplicate 1): (delayed) TL + MO4-cyp11a1.1 ZDB-PUB-221105-4; (arrested) AB + MO1-cyp11a1.1 ZDB-PUB-130610-78
- cyp11a1.2 (cytochrome P450 family 11 subfamily A member 1, tandem duplicate 2): (arrested) AB + MO1-cyp11a1.2 ZDB-PUB-130610-78
- depdc1b (DEP domain containing 1B): (disrupted) WT + MO1-depdc1b ZDB-PUB-141203-28
- dhfr (dihydrofolate reductase): (disrupted) WT + MO1-dhfr + MO3-dhfr ZDB-PUB-111129-31
- ezrb (ezrin b): (decreased process quality) WT + MO1-ezrb ZDB-PUB-150912-6
- fcsk (fucose kinase): (delayed) fcsk<hzu301/hzu301> (AB) ZDB-PUB-250307-29
- fscn1a (fascin actin-bundling protein 1a): (decreased rate) TU + MO1-fscn1a ZDB-PUB-160823-6; (decreased rate) fscn1a<ioz100/ioz100> ZDB-PUB-160823-6
- g6pd (glucose-6-phosphate dehydrogenase): (decreased rate) TU + MO1-g6pd + MO2-g6pd ZDB-PUB-180111-7
- grhl3 (grainyhead like transcription factor 3): (delayed) grhl3<ltu1/ltu1> (TU) ZDB-PUB-171216-5
- ints6 (integrator complex subunit 6): (delayed) ints6<p18ahub> (AB/TU) ZDB-PUB-131204-11; (disrupted) ints6<p18ahub> (AB/TU) ZDB-PUB-131204-11
- jmjd6 (jumonji domain containing 6, arginine demethylase and lysine hydroxylase): (arrested) WT + MO2-jmjd6 ZDB-PUB-041008-11
- katnal2 (katanin p60 subunit A like 2): (delayed) katnal2<zf3701/zf3701> ZDB-PUB-220813-3
- kcnb1 (potassium voltage-gated channel subfamily B member 1): (delayed) kcnb1<sq301/sq301> ZDB-PUB-161013-4
- lin28ab (lin-28 RNA binding posttranscriptional regulator Ab): (disrupted) AB + MO3-lin28ab ZDB-PUB-140429-12
- lin28b (lin-28 RNA binding posttranscriptional regulator B): (disrupted) AB + MO1-lin28b ZDB-PUB-140429-12
- mlx (MAX dimerization protein MLX): (delayed) WT + MO1-mlx ZDB-PUB-201002-146
- mlxip (MLX interacting protein): (disrupted) WT + MO1-mlxip ZDB-PUB-201002-146; (delayed) kca6Tg + MO1-mlxip ZDB-PUB-201002-146; (delayed) WT + MO1-mlxip ZDB-PUB-201002-146
- nanog (nanog homeobox): (arrested) nanog<a166/a166> ZDB-PUB-171204-9; (delayed) nanog<m1435/m1435> ZDB-PUB-171204-8; (arrested) nanog<a166/+> ZDB-PUB-171204-9; 1 more
- nsdhl (NAD(P) dependent 3-beta-hydroxysteroid dehydrogenase NSDHL): (delayed) WT + MO1-nsdhl ZDB-PUB-201002-146; (arrested) WT + MO1-nsdhl ZDB-PUB-201002-146
- pmaip1 (phorbol-12-myristate-13-acetate-induced protein 1): (process quality) WT + MO2-pmaip1 + MO3-pmaip1 ZDB-PUB-140513-391
- pou5f3 (POU domain, class 5, transcription factor 3): (delayed) pou5f3<m793/m793> ZDB-PUB-220212-2; (delayed) pou5f3<m793/m793> ZDB-PUB-130403-18; (delayed) pou5f3<m793/m793> ZDB-PUB-171231-2; 3 more
- prmt6 (protein arginine methyltransferase 6): (process quality) AB + MO1-prmt6 + MO4-tp53 ZDB-PUB-151022-1; (process quality) AB + MO2-prmt6 ZDB-PUB-151022-1; (process quality) AB + MO2-prmt6 + MO4-tp53 ZDB-PUB-151022-1; 1 more
- prmt8b (protein arginine methyltransferase 8b): (delayed) WT + MO2-prmt8b ZDB-PUB-130416-8
- prnpb (prion protein b): (arrested) WT + MO1-prnpb + MO2-prnpb ZDB-PUB-160211-12
- ptk2ab (protein tyrosine kinase 2ab): (disrupted) WT + MO6-ptk2ab ZDB-PUB-200226-12; (delayed) WT + MO6-ptk2ab ZDB-PUB-200226-12; (arrested) WT + MO6-ptk2ab ZDB-PUB-200226-12
- rab25a (RAB25, member RAS oncogene family a): (delayed) rab25a<uot10/uot10> ZDB-PUB-210324-8; (delayed) rab25a<uot9/uot9> ZDB-PUB-210324-8
- rab25b (RAB25, member RAS oncogene family b): (delayed) rab25b<uot11/uot11> ZDB-PUB-210324-8
- rab5c (RAB5C, member RAS oncogene family): (delayed) AB/TL + MO1-rab5c ZDB-PUB-130403-18
- rnf111 (ring finger protein 111): (delayed) AB + MO2-rnf111 ZDB-PUB-150127-6
- sox19b (SRY-box transcription factor 19b): (decreased occurrence) WT + MO4-sox19b ZDB-PUB-120111-3; (delayed) sox19b<m1434/m1434> ZDB-PUB-220212-2; (decreased occurrence) WT + MO5-sox19b ZDB-PUB-120111-3
- sphk2 (sphingosine kinase 2): (delayed) sphk2<wcm2/wcm2> ZDB-PUB-170929-3
- syne2b (spectrin repeat containing, nuclear envelope 2b): (delayed) syne2b<sdu37/sdu37> ZDB-PUB-210706-10
- tdgf1 (teratocarcinoma-derived growth factor 1): (decreased duration) tdgf1<m134/m134>; kca66Tg ZDB-PUB-150226-8
- unga (uracil DNA glycosylase a): (delayed) WT + MO1-unga ZDB-PUB-140513-134
- usp4 (ubiquitin specific peptidase 4): (increased duration) AB + MO3-usp4 ZDB-PUB-170505-9; (increased duration) AB + MO2-usp4 ZDB-PUB-170505-9
- vgll4a (vestigial-like family member 4a): (delayed) vgll4a<cbm23/cbm23> (AB/TU) ZDB-PUB-240306-14
- wnt5b (wingless-type MMTV integration site family, member 5b): (arrested) WT + MO1-wnt5b ZDB-PUB-200226-12; (delayed) WT + MO1-wnt5b ZDB-PUB-200226-12
- ybx1 (Y box binding protein 1): (arrested) ybx1<sa42/+>; sg4Tg ZDB-PUB-130919-1; (arrested) ybx1<sg8/+> ZDB-PUB-130919-1; (arrested) ybx1<sa42/+>; sg6Tg ZDB-PUB-130919-1; 1 more
- yes1 (YES proto-oncogene 1, Src family tyrosine kinase): (arrested) WT + MO1-yes1 ZDB-PUB-160211-12

Further genes annotated to more specific terms (60):
- sdc4 (syndecan 4)
- alkbh4 (alkB homolog 4, lysine demethylase)
- cacnb4b (calcium voltage-gated channel auxiliary subunit beta 4b)
- ptger4a (prostaglandin E receptor 4 (subtype EP4) a)
- epcam (epithelial cell adhesion molecule)
- tnfsf18 (TNF superfamily member 18)
- sdc3 (syndecan 3)
- pfn1 (profilin 1)
- ltb4r (leukotriene B4 receptor)
- chuk (component of inhibitor of nuclear factor kappa B kinase complex)
- lta4h (leukotriene A4 hydrolase)
- sec14l8 (SEC14-like lipid binding 8)
- sdc2 (syndecan 2)
- pcdh18a (protocadherin 18a)
- mxtx2 (mix-type homeobox gene 2)
- flot2a (flotillin 2a)
- dsc2l (desmocollin 2 like)
- tbp (TATA box binding protein)
- map2k4b (mitogen-activated protein kinase kinase 4b)
- git2a (GIT ArfGAP 2a)
- rab5ab (RAB5A, member RAS oncogene family, b)
- arhgef7b (Rho guanine nucleotide exchange factor 7b)
- porcn (porcupine O-acyltransferase)
- tnika (TRAF2 and NCK interacting kinase a)
- slc39a10 (solute carrier family 39 member 10)
- cacnb4a (calcium voltage-gated channel auxiliary subunit beta 4a)
- ptges (prostaglandin E synthase)
- irf6 (interferon regulatory factor 6)
- mapkapk2a (MAPK activated protein kinase 2a)
- megf8 (multiple EGF-like-domains 8)
- rhov (ras homolog family member V)
- clip1a (CAP-GLY domain containing linker protein 1a)
- aplnra (apelin receptor a)
- dsg2.1 (desmoglein 2, tandem duplicate 1)
- tut7 (terminal uridylyl transferase 7)
- cdk5rap3 (CDK5 regulatory subunit associated protein 3)
- hs2st1a (heparan sulfate 2-O-sulfotransferase 1a)
- dhx16 (DEAH-box helicase 16)
- cdh11 (cadherin 11, type 2, OB-cadherin (osteoblast))
- casp3a (caspase 3, apoptosis-related cysteine peptidase a)
- yy1a (YY1 transcription factor a)
- satb2 (SATB homeobox 2)
- sdcbp2 (syndecan binding protein (syntenin) 2)
- fdx1 (ferredoxin 1)
- cdh1 (cadherin 1, type 1, E-cadherin (epithelial))
- ap2a1 (adaptor related protein complex 2 subunit alpha 1)
- prmt7 (protein arginine methyltransferase 7)
- diaph2 (diaphanous related formin 2)
- apoa2 (apolipoprotein A-II)
- npc1 (Niemann-Pick disease, type C1)
- cfl1 (cofilin 1)
- atrn (attractin)
- ptgs1 (prostaglandin-endoperoxide synthase 1)
- cd248b (CD248 molecule, endosialin b)
- ctnna1 (catenin alpha 1)
- ptenb (phosphatase and tensin homolog B)
- cldne (claudin e)
- wee1 (WEE1 G2 checkpoint kinase)
- marcksb (myristoylated alanine-rich protein kinase C substrate b)
- vol

Phenotype: epiboly
The expansion of one cell sheet over other cells or yolk.
Identifier: GO:0090504
Parent terms: is a morphogenesis of an epithelial sheet
Child terms with annotated genes: epiboly involved in gastrulation with mouth forming second (66)
